# TRRAP

Organism: Homo sapiens
Source: Harmonizome dataset Pathway Commons Protein-Protein Interactions
Set type: interacting protein
Association: protein-protein associations from low-throughput or high-throughput protein-protein interaction data
Measurement: association by data aggregation

transformation/transcription domain-associated protein. This gene encodes a large multidomain protein of the phosphoinositide 3-kinase-related kinases (PIKK) family. The encoded protein is a common component of many histone acetyltransferase (HAT) complexes and plays a role in transcription and DNA repair by recruiting HAT complexes to chromatin. Deregulation of this gene may play a role in several types of cancer including glioblastoma multiforme. Alternatively spliced transcript variants encoding multiple isoforms have been observed for this gene. [provided by RefSeq, Sep 2011] (NCBI Entrez Gene Database, 8295)

Genes (1524):
ERGIC3, TMPO, CSMD2, SYNE1, RPRD2, MAPKAP1, L3MBTL3, LRCH4, RBM39, ITPK1, ARL8A, PLS1, ABCB7, CKAP4, KLC1, TADA1, ATP1A1, CSTF3, PAK4, TTC27, ZC3H7B, RABEP1, ATG7, PSMD4, TAF5L,
NSMCE3, RBM4, DDX19B, EPHA2, PDHA2, POLG, PARVB, INO80E, PARP1, CNOT12, CNN2, TLN1, LRWD1, MMS19, BCAS2, ETV6, SIN3A, NF1, HNRNPF, CTNND1, CHD8, MVP, CNTN5, H2AC20, TUBG1,
TRAPPC4, TFPT, SGK3, TRIM24, NSF, CDC5L, CPNE3, GNB3, COPB1, PRKAG1, SLC25A33, RFX1, SLC25A5, RAB35, INTS1, RALY, CNOT4, PSMC6, PSMB4, TCF7L2, CDC23, TPX2, SLC25A13, NAIP, SLC25A3,
ZNF300, SNW1, ESR1, ATP6V1B2, RAB6A, SNAP23, TADA2B, SEPTIN9, KPNB1, PPFIA1, TSG101, NCOR2, ZBTB40, ZNF586, NAPG, GAA, EIF4A1, ZNF703, USP39, SND1, COPE, CCT5, TJP2, BRD8, SIPA1L3,
RALB, TBL1XR1, BCAP29, POLA1, INO80C, MAP2K3, EHD1, ERBIN, UNC93B1, PML, TRAPPC3, MCM2, MARS1, FOXC2, TMPRSS11A, NIBAN2, XYLT1, MAPK14, TBL2, BRD2, DCUN1D1, CAPG, MLLT10, CNOT3, SHC1,
PHB1, SLIT2, TNS2, BUB3, PPM1D, LRP10, SKP1, OPHN1, PLOD2, RHOT1, CDV3, HSPA6, DDX51, CDK5RAP2, EIF4ENIF1, EIF2B4, USO1, PRR11, NUF2, SCFD1, INO80B, ZWILCH, ZBED4, ARFIP1, H3C15,
AP3D1, SCAMP2, MCM3, HDAC1, PRKAR2A, RBM45, BRCA1, SNRPD3, PTGES2, GANAB, COPB2, TAF7, RAB3GAP1, NOC2L, TAGLN2, DDX20, KDM4A, UHRF1, GFPT1, DMAP1, PHGDH, ATP6V1H, MED16, GNAI3, THRAP3,
ATP5F1C, RFC4, ZZEF1, GABRR1, UQCRFS1, MAPK8IP3, SMARCD1, RPL13, YAF2, OFD1, SUMO2, IPO5, IPO4, MAPKAPK3, LRP1B, FUS, HELLS, ATP6V1C1, MTRF1, CDC26, CFL1, TAF10, SUCLG1, RCOR1, JUN,
WDR18, AASDHPPT, STX3, GPRC5A, SUPT7L, WRNIP1, H2BC13, GULP1, OAT, PRPF3, NAV3, IQGAP3, TRMT1L, DDX5, BLOC1S5, TCF3, MOSPD2, MPP2, PLEKHF2, NUMA1, CALCOCO2, RPLP0, NFKB2, UPF1, STX4,
MELK, RAVER1, FERMT1, FBXW8, PSMA7, SNRNP40, YEATS4, SCD, ANXA1, PDCD6, FHOD1, ANXA9, PSMB1, ANXA7, SF3B1, SMARCC1, AHNAK, NPLOC4, MED12L, SLC16A3, ACTN4, STAB1, DIDO1, PSTPIP2, SRRM1,
C1QBP, SREBF2, ZNF740, DIAPH1, PPP2R3B, RHEB, ARCN1, PPP2CA, ADAM10, PLK1, CLINT1, CEBPZ, UBR2, ZC3HC1, CYBA, AJAP1, PREPL, NDC80, PSMA2, URI1, AP2B1, STEAP3, CHAF1B, EEF1G, FN1,
SRP72, BUB1, MUC3A, ZNF354B, PIH1D1, LBX2, TRIM23, RAB21, SPTBN1, EIF4A2, TFRC, IGF2BP1, MCM5, COPS5, NPC1L1, SMC1A, BCAP31, HNRNPH1, RSU1, TAP1, KCNG3, AURKB, PYGO2, PTBP1, DOCK1,
MACF1, U2SURP, NPTX2, BCCIP, RPS21, RPS6KA5, URGCP, TAF9, GNAI2, CAMK2D, H2AX, EP400, CDC20, ERCC1, DOCK6, MED23, ITGAL, PSMC4, CCT7, ACTR8, SEH1L, KLF10, TJP1, TMEM33, DEDD,
CPSF3, ATR, MRPS34, H2AC25, INTS3, HOXB5, SMC2, DUSP15, MATN4, KAT8, SNRPA, PSMC2, DDX19A, MRE11, RAB33B, ECT2, PRKCA, RAB5B, EIF2B5, ERP44, ACACB, PDCD4, EIF4G2, LGALS1, FANCM,
SMARCC2, RAB7A, SCRIB, HGS, STAMBPL1, SEPTIN10, PLA2G4A, PLEK2, RALA, SPECC1L, SCAMP1, H2AC19, TRIM21, RAB2A, RPL24, RANBP1, CACNA1G, KIF5B, RNGTT, SRSF7, BAZ1B, POLR2A, RIF1, H2AB1, ZFYVE1,
PLRG1, OSBP, ESRRA, KANK2, KLC4, VDR, KIAA0319, SART1, INTS5, SNPH, E2F4, RPAP3, H2AC1, WDR33, ETFA, PITPNB, NUP107, RBM17, IRS4, ZNF148, PHB2, ABCA9, RRAS2, PSMC5, GTPBP2,
PSEN1, LENG9, TLN2, MAST4, ILF2, CLASP1, LMO7, H4C6, SMARCB1, PDLIM4, SEPTIN14, SNX14, PPP2R1A, ELP1, TAF15, TNPO1, SLC25A10, PFKM, YWHAE, SF3A3, P4HA1, DOT1L, PSMD11, UBE2M, AHCTF1,
KLC2, HIP1R, PTP4A1, VIM, TADA3, INTS8, AP1B1, RSF1, MRFAP1, NELFB, ACTR6, SFI1, ERGIC1, NPR1, CHD4, SNX13, SUPT20H, ACACA, CALD1, EPB41L2, SNX5, TRIP13, ZC3H18, KARS1, POP4,
RBFA, NCAPD2, KRT14, CCM2L, ARFGAP1, ARHGAP35, PSMD13, UBC, CAVIN3, RBMX, DYNLRB1, NAT10, TWF1, CDKN1A, CPNE1, CASK, AP4B1, ZNHIT1, TXLNA, NOP56, HNRNPK, EXOC4, ZNF106, ATP6V0D1, VPS33A,
UMPS, OTUD4, INSM1, RAP2B, SMNDC1, GAPDH, GPAM, NUP205, IPO13, TP53, TAF1, H3C2, TEC, CADPS2, SDHA, SQOR, TNFAIP2, FLNA, SIGMAR1, BUB1B, EPS8L3, STARD5, ARHGAP8, SCYL2, TRUB1,
FZD10, NDUFS2, H1-1, SNRPD1, ACTC1, WRN, LGR5, DCTN3, RFC1, ARL6IP1, ANXA3, CCT2, MCF2L2, SRP68, MYO18A, H2AC13, ALB, PPP1R7, SGO2, RPS3, PDS5A, EED, U2AF1, RAB14, NBN,
PSMB5, PPIP5K2, AP1G1, STX12, FLOT1, POLR3A, NUDT21, GLYR1, HSPH1, H2AC21, EHHADH, SUGT1, VPS29, SFPQ, PARVA, MTA3, GEMIN6, TMEM131L, TARDBP, DDX24, CHERP, H3-4, SAR1A, RAPGEF4, RPL22,
COPG1, COPA, CNOT10, PTBP2, NPAT, PFKP, MED15, DDX21, HNRNPM, CHP1, TPR, SEC22B, ANLN, ING1, TNR, CSNK2A2, MORF4L1, CPSF7, SNRPE, NUP50, ARF4, UBL4A, TP53BP2, EXOC3, EXOC6,
SYK, PLIN3, XRN2, SLC25A11, PRKCD, MYO1D, TAP2, ABCA1, AIDA, CNOT1, GOLGB1, SNX4, H2BC12L, CPT1A, GNAI1, SMG1, MED26, ATXN7L3B, DDX1, RPS16, XPO1, DCTN2, STK24, AGPAT5, PPP4R3A,
SIRT7, SGF29, LBR, FASN, HADHB, EIF3B, ACOT8, VPS36, PADI2, NFIL3, RPS6KB2, ATP6V0C, UCHL5, PMM1, MTA2, EEF1A1, GEMIN4, SEC11C, RFX5, SREK1, PLEKHA5, MSH6, GTF3C4, SCP2, FGD4,
LRRC1, SMAD4, HNRNPA2B1, SEC61A1, LCN12, TADA2A, MORF4L2, FRMPD3, NRBP1, ITGB1, DNAJB6, SHOC2, ZFPL1, PRPF6, ORC3, EPS8, RAB11B, COPZ1, DOCK5, FZR1, ANAPC7, TM9SF1, RPL31, SHB, MUC5AC,
GMPS, TAF6, ZNF541, VAMP7, MLLT3, ARID4B, FAF1, MYO6, RPN1, MFHAS1, NDUFS3, STX17, NPM1, SNX3, CHTF18, GSK3B, CDK8, GPS2, RBSN, DENND6B, KHDRBS1, EIF2D, MAPRE1, RPS6KA3, MAP2K7,
RXRB, PTBP3, QPCTL, PRKAR1B, USP10, SMARCAD1, USP27X, USP24, MAGEB10, AKAP8L, NDUFS1, ACTR5, DHX15, NUP93, DHX58, ZNF281, MCM7, NDUFA8, BET1, TUBA4A, H2AC14, TMED10, GRB2, ADGRF5, SH3RF1,
POLR2B, BAHCC1, RUVBL1, DNM2, WASHC2A, HIC2, ADNP, IDH3G, DIP2B, MAPK7, RAG1, RAD50, SMC3, KIF20B, CHD3, IPO9, STAG2, RPL26L1, TRAK1, FBL, CNOT11, YLPM1, ARAP1, SUPT3H, ERAL1,
GBF1, RAF1, EPC1, SRSF4, OSBPL10, KRT1, GTF3C5, SWAP70, DHCR7, KAT2B, CYP2U1, PSME4, TCERG1, CTR9, CNPY3, PIK3C2B, PKM, CHD1L, RPS27L, IDH3B, CFAP91, H2AC4, KPNA2, ERLIN1, PLOD3,
CSNK1A1, GTF2I, FANCI, ARHGEF10L, RAB17, SBNO2, ARG1, NSUN5, TMOD3, ERLIN2, VPS26A, ALPI, SMC4, PALD1, CARD10, KAT5, TPP1, MED1, TNK1, TAF4, MAP1A, H2BC26, EIF2S3, MED12, HNRNPA0,
ERCC6L, KANSL1, DNAJB12, EIF2B1, GTPBP1, CLEC11A, FRMD6, CDIPT, XRN1, SLC25A4, POLR1C, IPO7, MIDEAS, PLEC, EPHA7, LIMS1, ARL1, CAMK2G, ACTR2, STOML2, ENAH, USH1C, RSL1D1, RRM1, VPS25,
WIPF1, NRG1, NRDC, ALDH18A1, SFMBT1, AKAP8, DCP2, EDC4, TUBGCP4, BAZ1A, SEPTIN8, SAMD9L, DDX17, VPS18, RAB8A, VAPA, TDG, SYNJ2BP, ZWINT, EHMT1, ARHGEF2, SLC2A1, CDK9, PRPF19, RANBP17,
DDX41, ERCC3, ORC2, GTF3C3, PREX2, CEP55, RAB9A, SQSTM1, SPEN, KIF11, MTOR, CENPV, RBBP7, RABL6, CDC42, PRKAB1, RAB10, DHX9, XPO7, SMCHD1, ABCB1, ACTB, BCR, SMN2, MED25,
AFG2A, LOX, JAK1, RFX7, USP48, RAB5C, SIRT1, KIF1A, PDLIM7, U2AF2, ABCF3, NUDC, SLC25A12, LAS1L, CPSF2, TUBGCP2, MAP3K1, IL16, BTAF1, RRP1B, CHMP1A, ATP2A2, TRABD2A, TAF2, FAM117B,
SLC27A4, CCT4, NONO, ARID5B, MARK2, HSPA9, WDR77, H2AC7, STX16, PCNT, MRPS22, SLC25A1, H2BC5, SNRPA1, CDK4, MAPK3, UBN1, AGPAT1, FAF2, CKAP5, TRPM1, PPP6C, DST, ST6GALNAC6, MED14,
VAV2, PPA2, H2BC9, SYMPK, ADRM1, GCN1, SNRNP200, UBTF, DCLK3, TAF12, XPO4, DUSP3, TOP1, FNBP1L, CCDC50, ATG5, DIMT1, HSP90AA1, ING3, BID, MEAF6, ELFN1, FANCD2, VASP, BRD10,
COG3, HCFC1, CDKN2AIP, TXLNG, NCAPH, MYO9A, MSH3, GRIPAP1, SMARCA1, AIFM2, PIK3R1, NACC1, DENND3, ARHGEF1, NFRKB, RBM7, MATR3, STAT1, VAC14, POLE, ANKRD11, BRWD1, RUNX1, SMARCE1, ELMO3,
RAB5A, RAC1, SNX12, RTCB, WDFY3, CHEK1, STT3A, TANC2, LRRC40, SUPT16H, SNRNP70, SERPINH1, TBC1D4, SRCAP, NIPBL, DDX39A, RNF32-DT, SNAPC4, IGF2BP2, VPS35, SF3A2, PDS5B, RASL11A, GATAD2A, VAMP3,
ATXN7L2, ATXN7L3, TUBB6, MYO5C, VPS51, LGMN, VPS72, SNRPF, EPB41L3, ACADS, EIF3E, HSPA1L, PDCD6IP, HTT, SNRPD2, UBE3C, KIF2C, KMT2A, POLR3D, DDX52, YWHAQ, CHMP2A, ATXN7, FOSL2, RAD18,
EIF2B2, ABRA, YWHAB, PTPN1, RAP1A, MED4, NCOR1, TEX2, ZW10, UPF2, TBP, RANGAP1, DDX6, TECR, SLC25A6, CDC42EP1, YES1, RFC5, HIGD1A, SMAD2, ANXA11, EHD4, VPS33B, SREBF1, DIRAS2,
DTYMK, ROCK2, SEC61B, AHNAK2, CCT6A, GOSR1, PSMB3, VPS16, TAF6L, SCAMP3, USP9X, PUM1, AP2A1, ECSIT, USP36, ACAP2, PSMC1, CAPZA1, GPD2, TIAL1, RMND1, GNB1, DDB1, PRG4, SACM1L,
TNFAIP8, MRGBP, SF3A1, PRPF8, PIN1, E2F1, ASPSCR1, ENOX2, CTNNA1, H2BC12, TENM2, SETX, SMYD4, HASPIN, ZBTB7C, KDM1A, SSBP1, IRAK1, MLLT6, EIF3I, HOXA10, CCT3, POFUT2, SNX19, TUBB,
GEMIN5, PTPN14, HNRNPC, INTS6, CWC15, ABR, ATAD3A, NOTCH3, HDAC2, SEC31A, GOLIM4, CALR, HUWE1, IST1, PITPNA, SCAF8, MYH9, EPS8L2, KIF7, MAP7, CDK1, DGKK, GDI2, LAMP1, EIF4A3,
POLR2E, SSR4, TUFM, MOGS, IQGAP2, CAMK2B, SYNE2, NUP155, H2BC15, STAT3, STARD10, SMTN, RIOX1, ACTR1A, SHE, VAPB, CAB39, IMMT, VIPAS39, XRCC5, STX18, RAB18, XRCC6, CDC16, DRG1,
ATP5MF, CLSTN1, INO80, SF3B2, ATP6V1G1, HSPA1B, NUP153, ANXA6, MAP3K7, PSMD3, OXSR1, PPM1A, MAP2K4, ZNF121, SDF4, TAL1, RBFOX2, RHOT2, RINT1, ACOT11, CEP170, MAP3K5, IL1B, RACK1, COPG2,
MAPK1, TRAP1, ATP6V1A, ADAMTS20, PLEKHG3, SPTLC1, DNAJA2, PRCC, RPS13, RPN2, KLHL23, FBXW7, SARS1, EXOC1, PGAM5, DUT, CACYBP, CCND1, CROCC, H2BC17, AP1M2, HDLBP, GIGYF2, RFC3, GPR158,
CANX, CLTC, MYO15B, CDC42BPB, UBA52, PCLO, RHOA, CDK5, HCFC2, KRT9, PCBP2, CUL1, NEK9, PRP4K, EXOSC1, SLC30A9, PRKDC, LIN7C, UNC45A, ARF1, PSMD1, MSH2, UBE2S, BRD4, KALRN,
C4A, RPS2, E2F3, PPP1CB, KIF12, EXOC7, TNFRSF18, COMMD3, RIMS2, RNF130, MRPL14, NOLC1, SMARCA5, HBS1L, CHMP5, HLTF, MAGI1, PPP5C, RNH1, VTI1A, HLA-C, RB1, SEC24C, BPTF, IMPA1,
DDX42, SEPTIN11, MRTFA, NRAS, PHF6, STAM, EPPK1, CLTA, ETV3, BCLAF1, ZBTB18, ATP5PO, MIB1, CCN1, NUP133, SRP54, MAP7D1, ELF2, MYC, MYBBP1A, UBE2N, DNMBP, ATP6V1E1, MDN1, ALPK3,
RBM10, RAB11FIP5, ANXA2, RAB23, RANBP2, ZFHX3, CTNNB1, H2AC6, SEC23A, EFTUD2, PRKAA1, VAMP8, MYO9B, DYNC1I2, TAF5, IDH3A, ZC3H11A, TUBGCP3, DNM1L, SRSF1, H2AC12, HSPA5, LMNA, USP8, IQGAP1,
THAP1, HIRA, CDC27, H2AZ1, TPH1, EPC2, PTK2, PICALM, PKN2, RBX1, COG4, AKT1S1, SSUH2, SNF8, CBFB, ULK3, ETF1, GSDME, DSP, RIMS1, SNX1, MYO7B, ALDH1B1, SHROOM3, ATM,
ANXA5, MAX, MAD1L1, RABAC1, NUCLEOLIN, KIFC1, RAB19, TOM1, RTN3, RAB1A, ACTL6A, OBSCN, SP1, LGALS7B, USF1, PLEKHA7, XPO5, LUZP1, VPS4B, MYO1C, PNN, UBA5, PGAP1, STXBP3, SHANK2,
EIF5B, GCDH, CDK2, VPS37B, MLLT1, RUVBL2, GNAS, EXOC2, ANAPC2, DNAJA3, HAUS7, SNX2, ARGLU1, KPNA4, ANAPC1, SEPTIN2, SFT2D3, NCAPG, MAD2L1, SCARB2, TXN, GOLPH3, HSPA8, WASF2, RPP30,
PSMA1, PPT1, DYNC1LI1, RACGAP1, EWSR1, DEPDC7, PCBP1, ILKAP, CCNB1, KIF4A, PPP1R9B, DDX3X, NDUFA5, GOSR2, MAPK8, MYOF, CEPT1, H2BC14, ZNF638, SENP3, POLR3E, ARL2, ATP6V1D, TNXB, CCDC9,
RALGAPA1, USE1, EXOC5, UCHL3, H2BC7, MED24, ASS1, NUP98, H2BC11, RBBP4, IPCEF1, PSMA4, FLNB, GSK3A, TCP1, CCT8, RFC2, VPS4A, TAF9B, SACS, H2BC1, DGKQ, USP22, RNF17, EIF3G,
CHMP1B, SCFD2, HACL2, LONP1, PELO, CSF1, HK1, PSMD12, BZW1, GTF3C1, FASTKD1, RAN, PSMA3, MED13, PSMD2, PSMA5, WASL, EXOSC10, ASAH1, AASS, VPS28, KAT2A, H3-3A, PLEKHH1, MYO1B,
ENY2, FEN1, HSPB1, TELO2, DPM1, PSMC3, TTI1, PFDN2, AFG3L2, UBA1, SF3B3, BICRA, DDX39B, SPTAN1, DACT1, STXBP2, HSD17B4, BRD7, CISD2, HOOK1, TRIM28, RAB43, RAB13, TUBA1C, SUMO1,
HSP90B1, GTF3C2, PLEKHA2, KIF2A, KNL1, ATP6V1C2, FRMPD4, SMC6, CSE1L, TUBB3, HSP90AB1, SUN2, PLA2G4B, PRRC2A, ELAVL1, POLD1, ABCF1, MDM2, DNAH8, SEL1L, PPP1CA, SUCLG2, STX5, STAG1, HADHA,
PGD, MAGEE2, XPOT, MED17, HNRNPU, DDX47, XKRX, SEPTIN7, CDK3, GOPC, DYNC1H1, AGK, RUNX2, RBBP5, SMPD4, BIN1, ANXA4, CTBP1, DNAJA1, RPS6KA4, EIF2B3, MTREX, GNA11, SPATA31H1, DHX33,
TUBB4B, ARID1A, DOCK8, PITX2, PRAF2, PHF20, RABL3, CDC73, MCTP2, LRPPRC, NOMO2, H2BC21, RAP1GDS1, DYNC1LI2, HSPD1, TOP2A, MCM4, KIF21A, VTA1, EXOC8, BLOC1S6, H2BC3, FERMT3, HSPA12A

Link: http://www.ncbi.nlm.nih.gov/gene/8295
